# focal segmental glomerulosclerosis 3

Organism: Rattus norvegicus
Source: Alliance of Genome Resources disease annotations
Evidence codes: IEA electronic annotation

A focal segmental glomerulosclerosis that has material basis in loss of function mutation in the CD2AP gene on chromosome 6p12.3.

Associated genes (1):
- Cd2ap (CD2-associated protein): implicated via orthology, IEA based on CD2AP (Hsa), Cd2ap (Mmu)

Identifier: DOID:0112245
Synonyms: CD2AP-related condition; FSGS3
Parent terms: is a autosomal genetic disease; is a focal segmental glomerulosclerosis
